# primary ciliary dyskinesia 28

Organism: Homo sapiens
Source: GenCC gene-disease validity submissions

Genes (1):
- SPAG1 (sperm associated antigen 1): definitive (autosomal recessive, ClinGen) PMID:24055112 PMID:26139845; strong (autosomal recessive, Labcorp Genetics (formerly Invitae)) PMID:24055112; strong (autosomal recessive, PanelApp Australia) PMID:24055112 PMID:32502479; definitive (autosomal recessive, G2P) PMID:24055112

Identifier: MONDO:0014216
